Organism: Homo sapiens
Source: Enrichr library lncHUB lncRNA Co-Expression
Set type: genes whose expression correlates most with the named gene across public RNA-seq samples
Resource: https://amp.pharm.mssm.edu/lnchub/

Genes (100):
- NME3 (NME/NM23 nucleoside diphosphate kinase 3)
- TCTA (T cell leukemia translocation altered)
- CRYGN (crystallin gamma N)
- IVD (isovaleryl-CoA dehydrogenase)
- INPP5J (inositol polyphosphate-5-phosphatase J)
- SPRYD3 (SPRY domain containing 3)
- NUDT16L1 (nudix hydrolase 16 like 1)
- BEX2 (brain expressed X-linked 2)
- PAX8 (paired box 8)
- SCRN2 (secernin 2)
- PLPP3 (phospholipid phosphatase 3)
- NPNT (nephronectin)
- TMEM8B (transmembrane protein 8B)
- SNURF (SNRPN upstream open reading frame)
- TMEM50B (transmembrane protein 50B)
- FAM47E (family with sequence similarity 47 member E)
- C11orf52 (chromosome 11 open reading frame 52)
- TSHR (thyroid stimulating hormone receptor)
- BBIP1 (BBSome interacting protein 1)
- ZNF32 (zinc finger protein 32)
- RPS6KA6 (ribosomal protein S6 kinase A6)
- SNRPN (small nuclear ribonucleoprotein polypeptide N)
- MTCH1 (mitochondrial carrier 1)
- EMC10 (ER membrane protein complex subunit 10)
- CLIC3 (CLIC family member 3)
- REEP5 (receptor accessory protein 5)
- BEX4 (brain expressed X-linked 4)
- UBXN6 (UBX domain protein 6)
- ZNF135 (zinc finger protein 135)
- P4HTM (prolyl 4-hydroxylase, transmembrane)
- CFAP36 (cilia and flagella associated protein 36)
- CIRBP (cold inducible RNA binding protein)
- SERGEF (secretion regulating guanine nucleotide exchange factor)
- ZBTB4 (zinc finger and BTB domain containing 4)
- ZSCAN18 (zinc finger and SCAN domain containing 18)
- TDRP (testis development related protein)
- TLE5 (TLE family member 5, transcriptional modulator)
- B9D1 (B9 domain containing 1)
- KLHDC9 (kelch domain containing 9)
- DALRD3 (DALR anticodon binding domain containing 3)
- SMDT1 (single-pass membrane protein with aspartate rich tail 1)
- TMED4 (transmembrane p24 trafficking protein 4)
- NPM2 (nucleophosmin/nucleoplasmin 2)
- FBXW4 (F-box and WD repeat domain containing 4)
- PIGQ (phosphatidylinositol glycan anchor biosynthesis class Q)
- WBP1 (WW domain binding protein 1)
- ABHD14A (abhydrolase domain containing 14A)
- NKX2-1 (NK2 homeobox 1)
- NALF2 (NALCN channel auxiliary factor 2)
- FAAH (fatty acid amide hydrolase)
- CRELD1 (CRELD disulfide isomerase 1)
- CCDC28A (coiled-coil domain containing 28A)
- DRC11 (dynein regulatory complex subunit 11)
- LCN12 (lipocalin 12)
- TG (thyroglobulin)
- ENTREP1 (endosomal transmembrane epsin interactor 1)
- COQ4 (coenzyme Q4)
- MUC15 (mucin 15, cell surface associated)
- RAPGEF3 (Rap guanine nucleotide exchange factor 3)
- C10orf143 (chromosome 10 open reading frame 143)
- XPA (XPA, DNA damage recognition and repair factor)
- SLC25A29 (solute carrier family 25 member 29)
- PIGH (phosphatidylinositol glycan anchor biosynthesis class H)
- NPDC1 (neural proliferation, differentiation and control 1)
- GABARAP (GABA type A receptor-associated protein)
- PEF1 (penta-EF-hand domain containing 1)
- TXNL1 (thioredoxin like 1)
- TMEM80 (transmembrane protein 80)
- SVIP (small VCP interacting protein)
- NDFIP1 (Nedd4 family interacting protein 1)
- PHF1 (PHD finger protein 1)
- ANAPC16 (anaphase promoting complex subunit 16)
- DNAJB2 (DnaJ heat shock protein family (Hsp40) member B2)
- RHBDD2 (rhomboid domain containing 2)
- ISCA2 (iron-sulfur cluster assembly 2)
- DMRTC1B (DMRT like family C1B)
- LYRM9 (LYR motif containing 9)
- INO80B-WBP1 (INO80B-WBP1 readthrough (NMD candidate))
- FSCN2 (fascin actin-bundling protein 2, retinal)
- NEBL (nebulette)
- ARIH2OS (ARIH2 opposite strand lncRNA)
- FBXL9P (F-box and leucine rich repeat protein 9, pseudogene)
- STUB1 (STIP1 homology and U-box containing protein 1)
- PNPLA7 (patatin like domain 7, lysophospholipase)
- FKBP2 (FKBP prolyl isomerase 2)
- CERS4 (ceramide synthase 4)
- SMIM1 (small integral membrane protein 1 (Vel blood group))
- TSTD1 (thiosulfate sulfurtransferase like domain containing 1)
- SLC26A4 (solute carrier family 26 member 4)
- PDE8B (phosphodiesterase 8B)
- WDR86 (WD repeat domain 86)
- TMEM42 (transmembrane protein 42)
- MIEF2 (mitochondrial elongation factor 2)
- ZER1 (zyg-11 related cell cycle regulator)
- DMRTC1 (DMRT like family C1)
- ZNF540 (zinc finger protein 540)
- PEBP1 (phosphatidylethanolamine binding protein 1)
- C16orf46 (chromosome 16 open reading frame 46)
- JMJD8 (jumonji domain containing 8)
- KCNJ16 (potassium inwardly rectifying channel subfamily J member 16)

Gene list: NEBL-AS1
